# heterochrony

Organism: Mus musculus
Source: Mouse Genome Informatics, Mammalian Phenotype annotations of single-gene genotypes

a developmental change in the timing or rate of events resulting in changes in size or shape to a tissue or anatomical part

Genes whose perturbation gives this phenotype (23):
- Tcf7l2 (transcription factor 7 like 2, T cell specific, HMG box): Tcf7l2<tm1a(EUCOMM)Wtsi>/Tcf7l2<tm1a(EUCOMM)Wtsi>
- Atp11a (ATPase, class VI, type 11A): Atp11a<tm1a(KOMP)Wtsi>/Atp11a<tm1a(KOMP)Wtsi>
- Rpgrip1l (Rpgrip1-like): Rpgrip1l<tm1a(EUCOMM)Wtsi>/Rpgrip1l<tm1a(EUCOMM)Wtsi>
- Prmt7 (protein arginine N-methyltransferase 7): Prmt7<tm1a(EUCOMM)Wtsi>/Prmt7<tm1a(EUCOMM)Wtsi>
- Cbx6 (chromobox 6): Cbx6<tm1a(EUCOMM)Wtsi>/Cbx6<tm1a(EUCOMM)Wtsi>
- Smg9 (SMG9 nonsense mediated mRNA decay factor): Smg9<tm1b(EUCOMM)Wtsi>/Smg9<tm1b(EUCOMM)Wtsi>
- Coro1c (coronin, actin binding protein 1C): Coro1c<tm1a(KOMP)Wtsi>/Coro1c<tm1a(KOMP)Wtsi>
- Brd2 (bromodomain containing 2): Brd2<em1(IMPC)Wtsi>/Brd2<em1(IMPC)Wtsi>
- Psph (phosphoserine phosphatase): Psph<tm1a(EUCOMM)Hmgu>/Psph<tm1a(EUCOMM)Hmgu>
- Trappc9 (trafficking protein particle complex 9): Trappc9<tm1a(EUCOMM)Wtsi>/Trappc9<tm1a(EUCOMM)Wtsi>
- Actn4 (actinin alpha 4): Actn4<tm1a(EUCOMM)Wtsi>/Actn4<tm1a(EUCOMM)Wtsi>
- Chtop (chromatin target of PRMT1): Chtop<tm1a(EUCOMM)Wtsi>/Chtop<tm1a(EUCOMM)Wtsi>
- Ltap1 (lipid transport auxiliary protein 1): 4933434E20Rik<tm1a(EUCOMM)Wtsi>/4933434E20Rik<tm1a(EUCOMM)Wtsi>
- Sh3pxd2a (SH3 and PX domains 2A): Sh3pxd2a<tm1b(EUCOMM)Wtsi>/Sh3pxd2a<tm1b(EUCOMM)Wtsi>
- Cirsr (corepressor of RBPJ and splicing regulator): Cir1<tm3a(KOMP)Wtsi>/Cir1<tm3a(KOMP)Wtsi>
- Cert1 (ceramide transporter 1): Cert1<tm1a(KOMP)Wtsi>/Cert1<tm1a(KOMP)Wtsi>
- Ssr2 (signal sequence receptor, beta): Ssr2<tm1b(EUCOMM)Wtsi>/Ssr2<tm1b(EUCOMM)Wtsi>
- Adamts3 (ADAM metallopeptidase with thrombospondin type 1 motif 3): Adamts3<tm1b(KOMP)Wtsi>/Adamts3<tm1b(KOMP)Wtsi>
- Zmynd11 (zinc finger, MYND domain containing 11): Zmynd11<em1(IMPC)Wtsi>/Zmynd11<em1(IMPC)Wtsi>
- Col4a2 (collagen, type IV, alpha 2): Col4a2<em1(IMPC)Wtsi>/Col4a2<em1(IMPC)Wtsi>
- Pierce1 (piercer of microtubule wall 1): Pierce1<tm2b(EUCOMM)Wtsi>/Pierce1<tm2b(EUCOMM)Wtsi>
- H13 (histocompatibility 13): H13<tm1b(KOMP)Wtsi>/H13<tm1b(KOMP)Wtsi>
- Morc2a (microrchidia 2A): Morc2a<em1(IMPC)Wtsi>/Morc2a<em1(IMPC)Wtsi>

Identifier: MP:0014021
Synonyms: heterochrony of organs
Parent terms: is a growth/size/body region phenotype
